Organism: Homo sapiens
Source: miEAA, miRTarBase mature

microRNAs (2):
- hsa-miR-29c-3p
- hsa-miR-335-5p

microRNA set: COL21A1
